Gene set: RNA Polymerase I Transcription
Species: Homo sapiens
Database: Harmonizome dataset Reactome Pathways 2014
Link: http://www.reactome.org/PathwayBrowser/#/R-HSA-73864
Set type: pathway

Genes (77):
GTF2H1, TAF1B, H2BC3, H3-3A, H2BC12, HDAC2, CHD3, H2BC12L, RBBP7, H2AC4, H2AC20, H2BC4, H3C15, ERCC6, RRN3, GTF2H2, POLR2E, POLR1F, TAF1C, CHD4, MNAT1, H2AC7, MBD3, TAF1A, POLR1D,
H2BC21, H2BC26, POLR1H, POLR1A, MBD2, H2BC5, POLR1C, GTF2H4, TTF1, H2BC1, RBBP4, CBX3, POLR1B, POLR2H, H2AX, H4C1, POLR1G, H2AC6, POLR1E, MTA3, H3C1, MTA2, POLR2L, H2AC14, CAVIN1,
ERCC3, TBP, H2BC13, H2BC15, KAT2B, KAT2A, H2BC17, CCNH, H2AC18, H2BC9, H2AB1, CDK7, UBTF, GTF2H3, MTA1, HDAC1, MAPK3, GATAD2B, EHMT2, H2AZ1, POLR2K, TAF1D, POLR2F, H2BC11, GATAD2A,
ERCC2, H2BC14
